microRNA set: histone acetylation
Species: Mus musculus
Database: miEAA, miRPathDB GO Biological process mature

microRNAs (2):
- mmu-miR-3078-5p
- mmu-miR-3086-3p
